Organism: Homo sapiens
Source: Enrichr library Rummagene signatures
Set type: gene sets mined from supplementary tables of open-access papers
Resource: https://rummagene.com/

Labelled up (21):
APOLD1 BCL6 BTG1 CCN2 CCNG2 INKA2 IRF7 KIF1B KLF10 KLF6 KLHL24 MYLIP PCMTD1 PHLDA1 PNPLA8 RSRP1 SAT1 STK31 TAF9 TXNIP ZBTB1

Gene set: PMC2268685-1471-2121-9-6-S4.xls-4a-Additional File 4A - Predicted FOXO Binding Sites In The Genes That Were Up-Regulated After 2 And 4 Hours Of PI 3-Kinase Inhibition
Study: PMC2268685
